# NONO

Organism: Homo sapiens
Source: miEAA, NPInter mature

microRNAs (120):
- hsa-miR-371a-3p
- hsa-miR-188-3p
- hsa-miR-154-3p
- hsa-miR-216a-3p
- hsa-miR-302a-3p
- hsa-miR-23b-3p
- hsa-miR-204-5p
- hsa-miR-101-3p
- hsa-miR-125b-2-3p
- hsa-miR-1248
- hsa-miR-20a-3p
- hsa-miR-518f-3p
- hsa-miR-330-3p
- hsa-miR-21-3p
- hsa-miR-766-3p
- hsa-miR-4307
- hsa-miR-2355-5p
- hsa-miR-603
- hsa-miR-650
- hsa-miR-519e-3p
- hsa-miR-30d-3p
- hsa-miR-425-3p
- hsa-miR-144-3p
- hsa-miR-744-3p
- hsa-miR-1290
- hsa-miR-513b-5p
- hsa-miR-212-3p
- hsa-miR-30c-2-3p
- hsa-miR-563
- hsa-miR-217-5p
- hsa-miR-523-3p
- hsa-miR-586
- hsa-miR-522-3p
- hsa-miR-27a-3p
- hsa-miR-3148
- hsa-miR-27b-3p
- hsa-miR-128-3p
- hsa-miR-502-3p
- hsa-miR-29b-2-5p
- hsa-miR-1273c
- hsa-miR-510-5p
- hsa-miR-663a
- hsa-miR-223-3p
- hsa-miR-3188
- hsa-miR-519b-3p
- hsa-miR-551b-3p
- hsa-miR-548x-3p
- hsa-miR-513c-5p
- hsa-miR-205-3p
- hsa-miR-140-3p
- hsa-miR-4311
- hsa-miR-767-3p
- hsa-miR-299-3p
- hsa-miR-1243
- hsa-miR-3074-3p
- hsa-miR-335-3p
- hsa-miR-132-3p
- hsa-miR-1246
- hsa-miR-519c-3p
- hsa-miR-499a-3p
- hsa-miR-2053
- hsa-miR-7-1-3p
- hsa-miR-193b-3p
- hsa-miR-30a-3p
- hsa-miR-526a-5p
- hsa-miR-377-3p
- hsa-miR-4329
- hsa-miR-615-3p
- hsa-miR-30e-3p
- hsa-miR-338-3p
- hsa-miR-518d-3p
- hsa-miR-1197
- hsa-miR-520c-3p
- hsa-miR-548c-3p
- hsa-miR-1-3p
- hsa-miR-23a-3p
- hsa-miR-770-5p
- hsa-miR-501-3p
- hsa-miR-3171
- hsa-miR-511-5p
- hsa-miR-374b-3p
- hsa-miR-380-3p
- hsa-miR-216b-5p
- hsa-miR-3133
- hsa-miR-302c-3p
- hsa-miR-515-3p
- hsa-miR-633
- hsa-miR-206
- hsa-miR-505-3p
- hsa-miR-548d-3p
- hsa-miR-211-5p
- hsa-miR-4263
- hsa-miR-93-3p
- hsa-miR-3162-5p
- hsa-miR-130a-3p
- hsa-miR-136-3p
- hsa-miR-590-3p
- hsa-miR-212-5p
- hsa-miR-508-3p
- hsa-miR-539-5p
- hsa-miR-548u
- hsa-miR-374a-3p
- hsa-miR-1303
- hsa-miR-2115-3p
- hsa-miR-802
- hsa-miR-103a-2-5p
- hsa-miR-1827
- hsa-miR-421
- hsa-miR-519a-3p
- hsa-miR-326
- hsa-miR-1322
- hsa-miR-518e-3p
- hsa-miR-7-2-3p
- hsa-miR-944
- hsa-miR-3158-3p
- hsa-miR-514b-3p
- hsa-miR-1908-5p
- hsa-miR-149-3p
- hsa-miR-340-3p
- hsa-miR-196a-3p
